microRNA set: UGAUGUU
Species: Mus musculus
Database: miEAA, miRBase Seed family mature

microRNAs (1):
- mmu-miR-5132-3p
